microRNA set: antigen processing and presentation of exogenous peptide antigen via MHC class I TAP-dependent
Species: Homo sapiens
Database: miEAA, miRPathDB GO Biological process mature

microRNAs (4):
- hsa-miR-148a-3p
- hsa-miR-324-5p
- hsa-miR-331-3p
- hsa-miR-423-3p
